Organism: Homo sapiens
Source: Harmonizome dataset TargetScan Predicted Conserved microRNA Targets
Set type: microRNA
Association: target gene-microRNA associations predicted using conserved miRNA seed sequences
Measurement: association by computational motif search

Genes (132):
- ATP2B4 (ATPase plasma membrane Ca2+ transporting 4)
- XPO1 (exportin 1)
- GCK (glucokinase)
- CUL4B (cullin 4B)
- UNC5C (unc-5 netrin receptor C)
- LGI2 (leucine rich repeat LGI family member 2)
- MARCKS (myristoylated alanine rich protein kinase C substrate)
- KCNA6 (potassium voltage-gated channel subfamily A member 6)
- PABIR1 (PP2A Aalpha (PPP2R1A) and B55A (PPP2R2A) interacting phosphatase regulator 1)
- CADPS (calcium dependent secretion activator)
- CCN3 (cellular communication network factor 3)
- AFTPH (aftiphilin)
- G3BP2 (G3BP stress granule assembly factor 2)
- LOC100533997 (MAGEA10-MAGEA5 readthrough)
- MAGEA5P (MAGE family member A5, pseudogene)
- CTNS (cystinosin, lysosomal cystine transporter)
- KCNC1 (potassium voltage-gated channel subfamily C member 1)
- ARHGAP36 (Rho GTPase activating protein 36)
- PLEKHG7 (pleckstrin homology and RhoGEF domain containing G7)
- ARF3 (ARF GTPase 3)
- PIKFYVE (phosphoinositide kinase, FYVE-type zinc finger containing)
- CNN1 (calponin 1)
- CRACD (capping protein inhibiting regulator of actin dynamics)
- GNB2 (G protein subunit beta 2)
- MDGA1 (MAM domain containing glycosylphosphatidylinositol anchor 1)
- CCDC120 (coiled-coil domain containing 120)
- ATXN7L3B (ataxin 7 like 3B)
- CASC3 (CASC3 exon junction complex subunit)
- RASGRP4 (RAS guanyl releasing protein 4)
- SPATA2L (spermatogenesis associated 2 like)
- ZBTB43 (zinc finger and BTB domain containing 43)
- ICOS (inducible T cell costimulator)
- EIF4G2 (eukaryotic translation initiation factor 4 gamma 2)
- ZBTB7B (zinc finger and BTB domain containing 7B)
- MYCBP2 (MYC binding protein 2)
- UNC45B (unc-45 myosin chaperone B)
- PPT1 (palmitoyl-protein thioesterase 1)
- ATXN7L3 (ataxin 7 like 3)
- PLEKHM2 (pleckstrin homology and RUN domain containing M2)
- SREK1IP1 (SREK1 interacting protein 1)
- SLC43A2 (solute carrier family 43 member 2)
- PTPRB (protein tyrosine phosphatase receptor type B)
- MTAP (methylthioadenosine phosphorylase)
- NAV2 (neuron navigator 2)
- CSRNP3 (cysteine and serine rich nuclear protein 3)
- CELF2 (CUGBP Elav-like family member 2)
- FBXO34 (F-box protein 34)
- ATP1A2 (ATPase Na+/K+ transporting subunit alpha 2)
- CACNA2D2 (calcium voltage-gated channel auxiliary subunit alpha2delta 2)
- HTR2C (5-hydroxytryptamine receptor 2C)
- AP3S2 (adaptor related protein complex 3 subunit sigma 2)
- SNX18 (sorting nexin 18)
- ARPIN-AP3S2 (ARPIN-AP3S2 readthrough)
- NOCT (nocturnin)
- AMMECR1 (AMMECR nuclear protein 1)
- OAS3 (2'-5'-oligoadenylate synthetase 3)
- RAPGEFL1 (Rap guanine nucleotide exchange factor like 1)
- STK16 (serine/threonine kinase 16)
- SLC11A2 (solute carrier family 11 member 2)
- KCNQ4 (potassium voltage-gated channel subfamily Q member 4)
- GSK3B (glycogen synthase kinase 3 beta)
- ACTR1B (actin related protein 1B)
- SMYD5 (SMYD family member 5)
- LOXL4 (lysyl oxidase like 4)
- CELSR2 (cadherin EGF LAG seven-pass G-type receptor 2)
- RTF1 (RTF1 homolog, Paf1/RNA polymerase II complex component)
- IRAK1 (interleukin 1 receptor associated kinase 1)
- SH3RF1 (SH3 domain containing ring finger 1)
- SHISA9 (shisa family member 9)
- NMNAT2 (nicotinamide nucleotide adenylyltransferase 2)
- TOMM34 (translocase of outer mitochondrial membrane 34)
- PHTF1 (putative homeodomain transcription factor 1)
- AGPS (alkylglycerone phosphate synthase)
- PPP1R9B (protein phosphatase 1 regulatory subunit 9B)
- SPATA31D3 (SPATA31 subfamily D member 3)
- KPNA4 (karyopherin subunit alpha 4)
- INPP5K (inositol polyphosphate-5-phosphatase K)
- SYT2 (synaptotagmin 2)
- SLAIN2 (SLAIN family member 2)
- SAMD4A (sterile alpha motif domain containing 4A)
- VPS53 (VPS53 subunit of GARP complex)
- JOSD1 (Josephin domain containing 1)
- RGS14 (regulator of G protein signaling 14)
- SOX12 (SRY-box transcription factor 12)
- CARD17P (caspase recruitment domain family member 17, pseudogene)
- KLF12 (KLF transcription factor 12)
- DLGAP4 (DLG associated protein 4)
- NLGN2 (neuroligin 2)
- TFB1M (transcription factor B1, mitochondrial)
- FBRS (fibrosin)
- SNAP29 (synaptosome associated protein 29)
- PRP4K (pre-mRNA processing factor kinase PRP4K)
- ANKRD52 (ankyrin repeat domain 52)
- HOXC5 (homeobox C5)
- THRB (thyroid hormone receptor beta)
- MIER3 (MIER family member 3)
- KIRREL1 (kirre like nephrin family adhesion molecule 1)
- N4BP1 (NEDD4 binding protein 1)
- YPEL4 (yippee like 4)
- JPH4 (junctophilin 4)
- TCF12 (transcription factor 12)
- STAC2 (SH3 and cysteine rich domain 2)
- FBXL16 (F-box and leucine rich repeat protein 16)
- SORT1 (sortilin 1)
- ZNF385A (zinc finger protein 385A)
- MGME1 (mitochondrial genome maintenance exonuclease 1)
- ILRUN (inflammation and lipid regulator with UBA-like and NBR1-like domains)
- IQSEC2 (IQ motif and Sec7 domain ArfGEF 2)
- SLC24A4 (solute carrier family 24 member 4)
- NAPB (NSF attachment protein beta)
- SLC1A2 (solute carrier family 1 member 2)
- CACNA1C (calcium voltage-gated channel subunit alpha1 C)
- GRK2 (G protein-coupled receptor kinase 2)
- GFPT1 (glutamine--fructose-6-phosphate transaminase 1)
- WWC1 (WW and C2 domain containing 1)
- SPPL3 (signal peptide peptidase like 3)
- FBXO10 (F-box protein 10)
- XRRA1 (X-ray radiation resistance associated 1)
- LIMD2 (LIM domain containing 2)
- NFIA (nuclear factor I A)
- SCRT2 (scratch family transcriptional repressor 2)
- RAB3B (RAB3B, member RAS oncogene family)
- SP2 (Sp2 transcription factor)
- PI4K2A (phosphatidylinositol 4-kinase type 2 alpha)
- SKI (SKI proto-oncogene)
- EIF5A2 (eukaryotic translation initiation factor 5A2)
- DLG2 (discs large MAGUK scaffold protein 2)
- ADARB2 (adenosine deaminase RNA specific B2 (inactive))
- BCL2L2 (BCL2 like 2)
- CD59 (CD59 molecule (CD59 blood group))
- CCDC97 (coiled-coil domain containing 97)
- HIF1AN (hypoxia inducible factor 1 subunit alpha inhibitor)

Set: hsa-miR-4253
Link: http://www.targetscan.org/cgi-bin/targetscan/vert_70/targetscan.cgi?mirg=hsa-miR-4253
